# cellular response to diterpene

Organism: Mus musculus
Source: Gene Ontology annotations
Aspect: biological process
Evidence codes: ISO sequence orthology

Any process that results in a change in state or activity of a cell (in terms of movement, secretion, enzyme production, gene expression, etc.) as a result of a diterpene stimulus.

Genes annotated directly (1):
- Nfkb1 (nuclear factor of kappa light polypeptide gene enhancer in B cells 1, p105): involved in, ISO

Identifier: GO:1904630
Parent terms: is a cellular response to lipid; is a response to diterpene
